glucuronyl-galactosyl-proteoglycan 4-alpha-N-acetylglucosaminyltransferase activity
Sus scrofa, Gene Ontology annotations

Catalysis of the reaction: 3-O-(beta-D-GlcA-(1->3)-beta-D-Gal-(1->3)-beta-D-Gal-(1->4)-beta-D-Xyl)-L-seryl-[protein] + UDP-N-acetyl-alpha-D-glucosamine = 3-O-(alpha-D-GlcNAc-(1->4)-beta-D-GlcA-(1->3)-beta-D-Gal-(1->3)-beta-D-Gal-(1->4)-beta-D-Xyl)-L-seryl-[protein] + H+ + UDP.

Identifier: GO:0001888
Parent terms: is a acetylglucosaminyltransferase activity
Aspect: molecular function
Evidence codes: IEA electronic annotation

Genes annotated directly (2):
- EXTL2 (exostosin like glycosyltransferase 2): enables, IEA
- EXTL3 (exostosin like glycosyltransferase 3): enables, IEA
